# Nkx2-2 (NK2 homeobox 2)

Organism: Mus musculus
Source: UniBind robust binding sites
Method: ChIP-seq peaks with a well-placed motif match, within 1000 bases of a transcription start site; from most of the collection's experiments

Genes with a site, most supported first (1270):
Gm31812, Map2, Gtf3c6, ENSMUSG00000065870, Snord3a, Mknk2, Pip5k1c, Ddit3, ENSMUSG00000092384, LOC139637967, Nf2, Pank3, Fxr2, Gm12309, Timm22, ENSMUSG00000088184, ENSMUSG00000098943, ENSMUSG00000105025, Fbxo47, Gm11630, Bahcc1, Hpcal1, Erh, Slc39a9, Idi1,
Gm48574, Cox7c, Hmgcs1, Gmpr2, Nedd8, Mtmr6, Hmbox1, Ints9, ENSMUSG00000114396, Emc2, Gm10373, Trib1, Gtpbp1, Gm16537, Ap2m1, Tmem242, Zfp51, Gm49691, Traf7, Snord60, Rab26os, Zfp871, ENSMUSG00000091968, Rcan2, Nfya,
Oard1, Khsrp, Yipf4, Lars1, Tcf4, Timm21, Fbxo15, Rps6kb2, Tut1, Apba1, Pum3, Pank1, Cpn1, C230014O12Rik, Metap1d, ENSMUSG00000084794, Zfp106, Mtln, Ncoa5, Zfhx4, Dhx36, Thbs3, H4c14, Gm38227, Rsbn1,
Ube2d3, 4930539J05Rik, ENSMUSG00000080359, Hint2, Trmt10b, Elavl2, Leprot, Elavl4, Cap1, Zmym4, Pef1, Arid1a, Insig1, Gm26608, Cox18, Nup54, Cops4, ENSMUSG00000087786, Tmed2, Castor2, Gm15627, Tbl2, Wdr95, Erc1, Six5,
Fbxo46, Hnrnpul1, Yif1b, E130208F15Rik, Med25, Gm45486, Ccdc90b, 1110004F10Rik, ENSMUSG00000087621, Arhgap17, Ate1, Mob2, Xab2, Pet100, Cul4a, Pcid2, Ap3m2, ENSMUSG00000054822, Pcm1, Gatad2a, Rfx1, C330011M18Rik, ENSMUSG00000110216, Katnb1, Atp6v0d1,
ENSMUSG00000104168, Tbcel, Gm31816, Clpx, Phf8, Atp6v1h, St18, Sgk3, Snord87, Snhg6, Ppp1r42, ENSMUSG00000095780, Sulf1, Gm29283, Kcnb2, Rpl7, Mcm3, Gm20587, ENSMUSG00000102766, Gm15832, Gm38070, Gm28140, Tpp2, Wdr75, Akap19,
Sf3b1, Mars2, Sgo2a, Nbeal1, Ino80d, Ino80dos, ENSMUSG00000094655, ENSMUSG00000093956, ENSMUSG00000093843, Igfbp2, Cnot9, Usp37, Zfp142, Bcs1l, Cul3, Mir6353, Gm37925, Trip12, Fbxo36, Ube2f, Gm28381, Hdac4, Septin2, Hdlbp, Sept2,
Gin1, Ppip5k2, Serpinb8, Ralb, Gm37920, Zranb3, R3hdm1, Mdm4, Gm29257, Gm26642, Zfp281, Platr23, Gm37534, Tpr, Odr4, Smg7, A830008E24Rik, Tor3a, Cryzl2, Pappa2, Pigc, Gm38304, Vamp4, Tmco1, Mgst3,
Tomm40l, Alyref2, ENSMUSG00000094668, Pigm, Gm2710, Gm36992, Sdccag8, Cep170, ENSMUSG00000093132, Gm37706, Zbtb18, ENSMUSG00000104520, Nvl, Cnih4, Gm37849, Spata17, Gpatch2, Ush2a, Camk1g, A330023F24Rik, Rmnd1, Dcph1, Katna1, Stxbp5, ENSMUSG00000112146,
Adgb, B230208H11Rik, Gm24343, Gm48844, Gm33104, Ccn2, Enpp3, Gm36908, L3mbtl3, Zup1, ENSMUSG00000046463, Marcks, Fyn, Cep57l1, Sesn1, Tbc1d32, P4ha1, Chst3, Sar1a, ENSMUSG00000112581, Aifm2, Ccar1, Ctnna3, 2610028H24Rik, Gm35721,
Hacl2, Cirbp, Ndufs7, Tcf3, Csnk1g2, Btbd2, Slc39a3, Matk, Gm10778, Zfp873, Aldh1l2, Prdm4, Rtcb, Washc3, Mir1931, Gm28592, Gm32365, Gm37852, Gm47480, Cand1, ENSMUSG00000111926, Cdk4, Timeless, Cnpy2, Zc3h10,
Rab5b, Gm31793, 4921536K21Rik, Dusp18, ENSMUSG00000104244, Meis1, Aftph, Wdpcp, Mdh1, Gm12050, Rps27a, Clhc1, Cimip6, Gm12096, Ranbp17, Kcnip1, Wwc1, Pwwp2a, Cdk2ap1rt, Sqstm1, Nhp2, Ube2b, Gm12204, Skp1, Gpx3,
G3bp1, Galnt10, Cfap144, H2bc27, Srebf1, Slc5a10, Ubb, ENSMUSG00000087120, ENSMUSG00000085113, Elac2, ENSMUSG00000085926, Aloxe3, Gabarap, Gm12712, Tlcd1, Mir7653, Gm24887, Psmd11, 5530401A14Rik, Bcas3os2, Brip1, Brip1os, Cltc, Ska2, Prr11,
Rad51c, Tex14, ENSMUSG00000095969, ENSMUSG00000099291, ENSMUSG00000104856, ENSMUSG00000098641, ENSMUSG00000104896, Gm22534, B230206L02Rik, Ankrd40, Hoxb5, Stat3, Tmem106a, Fzd2, Taco1, ENSMUSG00000085255, Cep95, Ddx5, 1810010H24Rik, C330019F10Rik, Btbd17, Slc25a19, Acox1, Ten1, Cbx8,
P4hb, Slc66a3, Gm17746, Sox11, Gm20208, Efcab10, Atxn7l1os2, Snx13, Arhgap5, Eapp, ENSMUSG00000096349, ENSMUSG00000086372, Sec23a, ENSMUSG00000113278, 4930404H11Rik, Lrrc9, Mnat1, Sertad4b-ps, Fut8, ENSMUSG00000112150, Rbm25, Mideas, Eif2b2, Gm46369, ENSMUSG00000103301,
Gm48806, Sptlc2, Tshr, Cep128, Ttc8, Kcnk13, Rps6ka5, Fam181a, Gm29508, Bcl11b, Gm34785, Siva1, Gdi2, Akr1c13, ENSMUSG00000053499, Gm30239, Yae1d1, Gm48778, Trim27, Zscan12, Zscan26, H4c11, H2bc9, H3c7, H2bc8,
H2ac8, H3c3, H2ac5-ps, ENSMUSG00000106595, H4c2, ENSMUSG00000075029, A330102I10Rik, ENSMUSG00000098481, Gcnt2, Gm37698, Phactr1, ENSMUSG00000113492, Gm34466, ENSMUSG00000089211, Fgd3, Gadd45g, Msx2, Pdlim7, Neurog1, ENSMUSG00000114437, ENSMUSG00000114208, Gm34354, Naa35, Gas1, Gm48488,
ENSMUSG00000114452, Cdk20, ENSMUSG00000113696, ENSMUSG00000110393, Cfap90, ENSMUSG00000113909, Pdcd6, Cast, Gm4814, Poc5, Rps18-ps4, ENSMUSG00000114348, Arhgef28, Map1b, Ccnb1, Gm29341, ENSMUSG00000042590, Gm31452, Smim15, Gpbp1, Gzmk, Nnt, ENSMUSG00000116207, ENSMUSG00000072723, Gm26661,
ENSMUSG00000114532, Fhit, Rpl15, Nkiras1, Gm21738, Mrps16, Chchd1, ENSMUSG00000097577, Adk, Rps24, Selenok, Uqcc5, ENSMUSG00000089021, Gm48028, Ptger2, Gm49342, Pnp, Tox4, Rab2b, Gm43434, Prmt5, Psmb5, Acin1, 1700123O20Rik, Cpap,
Fam167a, Gm41177, Fbxo16, Pbk, Esco2, Phyhip, Med4, Tsc22d1, 1700108F19Rik, ENSMUSG00000115455, 4930449E01Rik, Sox21, Sox21os1, 1700044C05Rik, Gm5089, ENSMUSG00000075465, Nup155, Gm49113, Myo10, Marchf6, Sdc2, ENSMUSG00000115276, Osr2, ENSMUSG00000088786, Ywhaz,
Oxr1, Eny2, Nudcd1, ENSMUSG00000095792, Gm16006, Derl1, ENSMUSG00000093387, Arc, Zfp41, Gfus, Zfp623, Hsf1, Bop1, Adck5, Vps28, Commd5, Cacng2, ENSMUSG00000092375, Tst, Mpst, Tnrc6b, Aco2, Phf5a, Polr3h, Gm49487,
Dennd6b, Pfkm, Senp1, ENSMUSG00000097150, Kmt2d, Gm49437, ENSMUSG00000116506, 4930578M01Rik, Atg101, Krt8, Gm36026, Pcbp2, Atp5mc2, Mir688, Srl, Mgrn1, Bfar, Pphln1-ps1, Clxn, Fgd4, Crkl, ENSMUSG00000088049, Abcf3, Gm15760, Senp2,
Etv5, Fgf12, Hes1, Gm49736, ENSMUSG00000116793, Mylk, Polq, Gm49737, 4932412D23Rik, Plcxd2, Ift57, Dcbld2, ENSMUSG00000086827, Gm22769, ENSMUSG00000098604, Gm32624, Son, Gart, 1810053B23Rik, Dyrk1a, Kcnj6, Gm49907, A630089N07Rik, 3300005D01Rik, Dynlt1b,
ENSMUSG00000116644, Rsph3b, Gm49719, Rsph3a, Gm1604a, Dact2, Gm34510, Tbp, Psmb1, BC002059, Gm5165, Hcfc1r1, Thoc6, Elob, Kctd5, ENSMUSG00000095396, Spsb3, Nubp2, Percc1, Ube2i, Gm49839, Cdkn1a, Rnf8, ENSMUSG00000098374, ENSMUSG00000117376,
Gm50244, Gm50222, Zbtb22, Rnf5, Dxo, Whr1, Ppp1r10, Mir1894, Zfp57, Cdc5l, B230354K17Rik, Srf, Pex6, Foxp4, Mocs1, Gm20540, ENSMUSG00000102973, Satb1, Yju2, Gm16712, Micos13, Nudt12os, Fer, A930002H24Rik, Ddx11,
Tgif1, Gm26124, Mcfd2, Gm30794, Odad2, Mib1, Ttr, Gm16090, ENSMUSG00000114088, ENSMUSG00000087879, Sft2d3, Gm16344, Tmco6, Fgf1, Rbm27, Gm4013, Sema6a, Fam170a, Gm19466, 9330117O12Rik, Gm33732, ENSMUSG00000104521, ENSMUSG00000118141, ENSMUSG00000118153, Gm50201,
Minar2, Gm50352, Oacyl, 4930503L19Rik, Stard6, Mex3c, ENSMUSG00000117842, 4930445N18Rik, Gm30889, Dipk1c, Gm45871, Ppp6r3, 2010003K11Rik, Syvn1, Spindoc, Osbp, Carnmt1, D030056L22Rik, Klf9, Gm50445, Pip5k1bos, Pde6c, Cyp2c68, Gm27042, Tctn3,
Entpd1, Mms19, Scd3, Hif1an, ENSMUSG00000117848, Btrc, ENSMUSG00000114673, Fbxw4, Wbp1l, Gm50444, Ins1, ENSMUSG00000118003, Rbm20, Fhip2a, B230217O12Rik, Rab11fip2, ENSMUSG00000091378, Cacul1, ENSMUSG00000092655, 1700080N15Rik, Frmd4a, Gm37851, ENSMUSG00000099246, Gm37160, Arl5b,
Nsun6, Dnajc1, ENSMUSG00000081139, Abi1, Acbd5, Il1rn, Cimip2a, Tubb4b, Camsap1, Tsc1, Ptpa, BC005624, Usp20, Uck1, Gm37169, Ttc16, Ptrh1, Cfap157, ENSMUSG00000084908, ENSMUSG00000098367, Orc4, Mbd5, Arl6ip6, Prpf40a, Pkp4,
Ccdc148, Gm13572, Slc4a10, Gm13613, Dync1i2, Cdca7, Gm14469, Zdhhc5, Timm10, ENSMUSG00000081248, Harbi1, Atg13, Mir1955, Gm13872, Pax6, Lin7c, ENSMUSG00000099470, Fam98b, Pak6, Ccdc32, Mapda, Lcmt2, Cep152, Galk2, Trpm7,
Anapc1, Dnaaf9, 5330413P13Rik, 4930545L23Rik, Ankef1, Gm36967, Kif16bos, Gm11673, Dstn, Slc24a3, Cfap61, Xrn2, ENSMUSG00000098763, Zfp120, Zfp937, Fam110a, Chmp4b, Pigu, Mir695, Ctnnbl1, Gm14221, Zhx3, Gm45447, ENSMUSG00000088226, Gm11460,
ENSMUSG00000086970, Rae1, Gnas, Gm14616, Mir124a-3, ENSMUSG00000098051, Pkia, Zfp704, Prkci, Zfp639, Sox2ot, Gm20755, Hspa4l, Slc7a11, Gm30074, Ufm1, Tm4sf4, Rnf13, Gpr171, Ppid, Gm37892, Trim2, Cct3, Tsacc, Slc25a44,
Mtx1, Mir92b, Hax1, Gm19710, ENSMUSG00000104135, Rorc, Arnt, H2bc21, H2ac20, ENSMUSG00000106431, Gm42743, H3c13, Gm20628, H2bc18, Txnip, Sec22b, Gm15999, Gm5544, Wars2, A230001M10Rik, Bcas2, Magi3, Cyb561d1, Dph5, A930005H10Rik,
Arln, 4933405D12Rik, Gm43287, Larp7, Zgrf1, Alpk1, Ostc, 4930579F01Rik, Gm43445, Lmo4, Ccn1, ENSMUSG00000097183, ENSMUSG00000105146, Adgrl2, Gm43573, Lhx8, Gm42942, Fam110b, Cfap418, Gem, Prdm13, Coq3, Mms22l, Epha7, Slc35a1,
Aptx, Dnaja1, Ubap2, Kif24, Nudt2, Galt, Stoml2, Rnf38, Zbtb5, 1700055D18Rik, Slc25a51, ENSMUSG00000085876, ENSMUSG00000087077, Lpar1, Pole3, 4933430I17Rik, ENSMUSG00000087540, Jun, Pde4b, Dab1, Ttc22, Pars2, Ttc4, Cyb5rl, Mrpl37,
4930407G08Rik, Scp2, ENSMUSG00000085323, Efcab14, Dmbx1, Rad54l, ENSMUSG00000094405, Rnf220, ENSMUSG00000087228, Cdc20, Nfyc, Rlf, Mycbp, Thrap3, Rbbp4, Zbtb8os, ENSMUSG00000077323, Gm28872, Rpa2, Ppp1r8, Kdm1a, Pla2g2c, Ubxn10, Pax7, 4930515B02Rik,
Szrd1, Spen, ENSMUSG00000048406, Fhad1, Pramel12, Tardbp, Gm13065, Spsb1, H6pd, ENSMUSG00000082140, Rps15a-ps3, Per3, Hes3, Cdk11b, Gm16023, Gm43111, Phtf2, Tmem60, ENSMUSG00000106269, Dpysl5, Mpv17, Gpn1, ENSMUSG00000107142, Tbc1d14, Gm40318,
Gm43806, 9630001P10Rik, ENSMUSG00000029089, C130083M11Rik, Gm3519, Rbpj, Tbc1d19, Dthd1, Gm42725, Rbm47, Atp8a1, Gm5108, Tecrl, Cenpc1, ENSMUSG00000088949, Shroom3, Gm2861, Gm38413, Ptpn13, Gm26692, ENSMUSG00000105421, Mtf2, Gm35315, Mmab, Mvk,
Rplp0, Gm43052, Drc10, Tpcn1, Cfap73, P2rx4, Anapc5, Kntc1, Rsrc2, Mphosph9, Mtrfr, Rimbp2, Ran, Sfswap, ENSMUSG00000104873, Plod3, Znhit1, Epo, Gnb2, ENSMUSG00000090873, Eif3b, Foxk1, Radil, Tnrc18, Actb,
Zkscan5, Gm43625, Uspl1, Mm2pr, Tex26, Gm42557, Stard13, ENSMUSG00000093317, Ankrd7, Ing3, Snd1, 1700012C14Rik, ENSMUSG00000085616, Nup205, Creb3l2, D630045J12Rik, Ssbp1, Cul1, ENSMUSG00000052241, Zfp398, Igf2bp3, Ccdc126, C530044C16Rik, Hnrnpa2b1, Cbx3,
ENSMUSG00000085412, Hoxa2, 5730596B20Rik, Hoxa4, Evx1, Chn2, Gadd45a, E230016M11Rik, Eif2ak3, Gm15402, 1700003E16Rik, Wdr54, Dctn1, Gm44089, Aak1, Ruvbl1, Gm23035, Foxp1, Gm44107, ENSMUSG00000097834, Rpl36-ps12, Lmcd1, Rad18, Gm43912, Gm15082,
Washc2, 9530062K07Rik, Hnrnpf, Gm43863, Cacna1c, Wnk1, Usp18, Gm5112, Ptpn6, Ndufa9, Rad51ap1, Ferry3, ENSMUSG00000107946, Atf7ip, Gm44140, H4c16, Gm43969, Sox5os2, ENSMUSG00000087204, Fgfr1op2, Ints13, Stk38l, ENSMUSG00000107985, Isoc2b, Zfp628,
Zfp541, Vasp, ENSMUSG00000097266, Clptm1, Ccdc97, Coq8b, Zfp59, Ppp1r14a, Aplp1, Gm35611, Nudt19, ENSMUSG00000097509, Zfp536, ENSMUSG00000108334, Zfp975, Ctu1, ENSMUSG00000108783, Josd2, Fuz, Scaf1, Nosip, Prrg2, Nucb1, Sphk2, Rpl18,
Cyth2, Gm45444, Gm44969, Gm29296, Gabrb3, Mir344, Mir344g, A330076H08Rik, Mtmr10, Gm45212, Gm44946, Gm28746, ENSMUSG00000108778, Gm45004, Isg20, Polg, ENSMUSG00000108599, Gm44724, Tmem135, Gm44995, Ddias, Kctd14, Emsy, Map6, Gm26705,
Trim21, Or52ab7, Fhip1b, Gm45885, Tmem41b, Zfp143, ENSMUSG00000073867, Rnf141, Mical2, ENSMUSG00000110207, Gm34225, Sox6, ENSMUSG00000030664, ENSMUSG00000108650, Pik3c2a, ENSMUSG00000108461, Coq7, Polr3e, 1700025J12Rik, 4933432K03Rik, Scnn1g, Gga2, Ubfd1, Ears2, Sh2b1,
Cln3, Taok2, Maz, Setd1a, Tial1, Gm32816, Fam53b, Gm28747, Edrf1, Gm45532, Cfap46, Brsk2, Dusp8, ENSMUSG00000109958, Ing1, Ckap2, Tcim, Gm45267, Tti2, Snord13, Gm45817, Dctn6, ENSMUSG00000110178, Gm45301, AI429214,
Sgcz, Tusc3, Clcn3, ENSMUSG00000045746, Apela, Gm45886, Lsm4, Myo9b, Haus8, Ap1m1, Gipc1, Adgrl1, ENSMUSG00000118643, Gpt2, Gm10637, Gm36670, Bbs2, Herpud1, Matcap1, ENSMUSG00000110611, Cog8, Nip7, Cmtr2, Cibar2, Gse1,
Nup133, Gm45890, Irf2bp2, ENSMUSG00000110498, Pard3, Gm10722, Gm11168, Gm17535, Mir101c, ENSMUSG00000094086, Dync2h1, ENSMUSG00000111097, ENSMUSG00000111198, Zfp317, Zfp426, Prkcsh, Odad3, Elof1, Matcap2, Bbs9, Gm48256, Glb1l2, Gm48801, Or8a1b, Arhgef12,
Ift46, Atp5mg, ENSMUSG00000111082, ENSMUSG00000094893, Ttc12, Gm8907, Fdxacb1, Cfap68, ENSMUSG00000087801, Hykk, Tspan3, Hmg20a, Peak1, Adpgk, Lrrc49, ENSMUSG00000052143, Tle3, ENSMUSG00000074256, Slc24a1, Ints14, ENSMUSG00000095738, ENSMUSG00000095892, C2cd4a, Rnf111, ENSMUSG00000096160,
Prtg, ENSMUSG00000065037, C920006O11Rik, ENSMUSG00000086608, Cox7a2, Mei4, ENSMUSG00000111820, Gm5370, Slc9a9, Gm29395, ENSMUSG00000097777, Gm37649, Hyal2, Gm9917, Qrich1, Ccdc51, Tma7, Ccdc12, Gm42470, Acaa1a, Gm47113, Zfp445, Sacm1l, 2010315B03Rik, Pcsk1n,
Porcn, Med14, Gm14634, Usp9x, Usp11, Steep1, Bcorl1, Zfp449, F8a, Haus7, Pcyt1b, Ogt, Rtl5, 5330434G04Rik, Gm44593, Morf4l2, Tspyl2, Acot9, Pdha1, Siah1b
